Abnormal biliary tract physiology (HP:0012439)
Homo sapiens, Enrichr library Human Phenotype Ontology

Set type: genes associated with a phenotype
Resource: http://www.human-phenotype-ontology.org/

Genes (9):
ABCB4, HSD17B4, MKS1, NPHP3, PHKG2, POLG, RPGRIP1L, TMEM216, TMEM67
